CAMKK2 (Homo sapiens): relations recorded in MSigDB transcription factor motif sets

CAMKK2 has its expression controlled by AR; ESR1; HSF1; MEIS1; MYC; RORA; RXRB.